Autistic behavior
Homo sapiens, DisGeNET, all sources

UMLS: C0856975
Class: Mental or Behavioral Dysfunction

Score 0.3 or more (8):
- CUX2 (cut like homeobox 2)
- AP2M1 (adaptor related protein complex 2 subunit mu 1)
- POU3F3 (POU class 3 homeobox 3)
- VAMP2 (vesicle associated membrane protein 2)
- MED13 (mediator complex subunit 13)
- ZNF462 (zinc finger protein 462)
- TRPM3 (transient receptor potential cation channel subfamily M member 3)
- TET3 (tet methylcytosine dioxygenase 3)

Score 0.1 to 0.3 (227):
FMR1, MECP2, PTEN, SHANK3, AFF2, GABRB3, SCN1A, TCF4, NRXN1, COG5, PTCHD1, NEXMIF, ACADL, AGTR2, ANK3, RERE, ATP1A3, CHD1, CHD2, CLCN4, COL11A1, CTNNB1, DDX3X, DLG3, DMD,
DNM1, DNMT3A, DPYD, EGF, EXT2, ACSL4, BPTF, FGF12, FOXG1, MTOR, GABRD, GABRG2, GDI1, GNAO1, GNAQ, GRIK2, GRIK4, GRIN1, GRIN2B, HCFC1, HIVEP2, HNMT, HNRNPH2, NDST1, KCNA1,
MEF2C, MEFV, MEIS2, NDP, NEUROD2, PAK3, PIGC, POLA1, PPP2CA, PPP2R1A, MAPK10, RALA, RORA, RPS6KA3, RPS23, CLIP1, SARS1, SCN1B, SCN2A, SCN9A, SGSH, ST3GAL3, SIM1, SLC6A1, SLC6A8,
SON, SRY, CDKL5, STXBP1, SYN1, SYP, TAF1, TBX2, TCF20, TSPAN7, TRIO, UBTF, EZR, WFS1, ZNF711, ZNF41, PCGF2, TUSC3, USP9X, NAA10, TRRAP, PRSS12, PPM1D, CASK, CDK13,
CRADD, SYNGAP1, AP1S2, HERC2, BRSK2, PIGQ, AIMP1, TRIP12, MED23, ARHGEF6, PIGL, TECR, FRMPD4, MED12, HUWE1, WARS2, DEAF1, POMT1, CTCF, TBR1, STAG2, KDM5B, TLK2, MID2, IL1RAPL1,
MAN1B1, PNKP, CNKSR2, MAST1, TNIK, ZNF423, IQSEC2, POGZ, KDM6B, PACS2, CAMTA1, WASHC4, SPECC1L, ADNP, SLC35A3, FRRS1L, FTSJ1, SIN3A, SH2B1, AUTS2, ZBTB20, CNTN6, PGAP2, DCPS, SETD2,
ANKRD11, HOOK2, SLC45A1, KMT5B, CRBN, PIGP, TMEM216, RSRC1, TMEM138, OTUD6B, NLGN3, CNNM2, AHI1, CC2D1A, PIGG, NSUN2, MSTO1, LINS1, SETD5, ASXL2, CHD7, PIGV, PACS1, MCTP2, ASH1L,
FMN2, FERRY3, ZMIZ1, THOC2, SNX14, GATAD2B, TBC1D24, ARID1B, HECW2, PCDH19, CC2D2A, KMT2C, BCORL1, STEEP1, TMEM237, UPF3B, RSRC2, MBOAT7, TMEM231, CARS2, SLC25A22, FBXO31, TM4SF20, ALG13, ZC3H14,
PGAP1, EDC3, NAA15, CEP290, ASXL3, LMAN2L, TRIM8, MED25, TRAPPC9, ADGRV1, RNF135, SLC9A7, PIGO, PIGY, PGAP3, FOXP2, STX1B, RAB39B, METTL23, B3GALNT2, SIK1, ARX, EBF3, PIGW, ZNF81,
HCN1, USP27X

Score below 0.1, mostly text-mined (26):
NUFIP2, NLGN4X, CARS1, CHRNB2, AFF2, GRM1, HTT, HTR2C, LEP, MAOA, PAX6, RPS4Y1, SLC6A4, SLC25A1, TFRC, TSC2, TWIST1, YWHAE, NRXN2, NLGN4Y, TRIM32, SETD1B, TARDBP, CNTNAP2, PRRG4,
TBL1XR1
